Organism: Macaca mulatta
Source: Gene Ontology annotations
Aspect: molecular function
Evidence codes: IEA electronic annotation

Genes annotated directly: enables, IEA (10):
ACTN4 CNOT1 CTBP2 LOC700564 MED1 MED25 NRIP1 PRMT2 SNW1 TACC1

Further genes annotated to more specific terms (4):
VDR, RARG, NR1H4, ARID5A

GO term: nuclear retinoic acid receptor binding
Binding to a nuclear retinoic acid receptor, a ligand-regulated transcription factor belonging to the nuclear receptor superfamily.
Identifier: GO:0042974
Synonyms: RAR binding
Parent terms: is a nuclear receptor binding
Child terms with annotated genes: nuclear retinoid X receptor binding (7)
